Organism: Rattus norvegicus
Source: Gene Ontology annotations
Aspect: biological process
Evidence codes: IEA electronic annotation; IMP mutant phenotype; ISO sequence orthology; ISS sequence or structural similarity

Genes annotated directly (6):
- Ffar2 (free fatty acid receptor 2): involved in, ISS; IEA; ISO
- Dnase1l3 (deoxyribonuclease 1L3): involved in, IEA; ISO; ISS PMID:29191910
- Lrp1 (LDL receptor related protein 1): involved in, ISO
- Prnp (prion protein): involved in, IMP PMID:38078417
- Dnase1 (deoxyribonuclease 1): involved in, ISO; ISS PMID:29191910
- Rhbdd3 (rhomboid domain containing 3): acts upstream of or within, ISO

Further genes annotated to more specific terms (58):
Adam8, Adcyap1, Adora1, Alox5ap, Aoc3, Ash1l, Bpifa1, Btk, C2cd4a, C2cd4b, C3, Ccl5, Ccr5, Ccr7, Cnr1, Ednrb, F12, Fcer1a, Fcer1g, Fcgr1a, Fcgr2a, Fcgr2b, Ffar3, Fut7, Hpse,
Igg-2a, Igh-6, Il1b, Il20rb, Il4, Il6, Ins2, Klk1, Kng2, LOC134481532, Mif, Mir92a1, Mir92a2, Nlrp3, Npy, Npy1r, Npy5r, Park7, Pik3cg, Pla2g2d, Pla2g4a, Pparg, Ptger3, Ptges, Ptgs2,
RT1-A2, Selenos, Spn, Tac1, Tnf, Tnfrsf11a, Tnfsf11, Zp3

GO term: regulation of acute inflammatory response
Any process that modulates the frequency, rate, or extent of an acute inflammatory response.
Identifier: GO:0002673
Parent terms: is a regulation of inflammatory response
Regulates: regulates acute inflammatory response
Child terms with annotated genes: Factor XII activation (3); negative regulation of acute inflammatory response (14); positive regulation of acute inflammatory response (39); regulation of acute inflammatory response to antigenic stimulus (24); regulation of acute inflammatory response to non-antigenic stimulus (3); regulation of fever generation (12)
